allergic cutaneous vasculitis
Mus musculus, Alliance of Genome Resources disease annotations

A hypersensitivity vasculitis that results in inflammation of small blood vessels, characterized clinically by palpable purpura, which is a slightly elevated purpuric rash over one or more areas of the skin.

Identifier: DOID:11450
Synonyms: allergic cutaneous angiitides; Allergic Cutaneous Angiitis; allergic cutaneous vasculitides; autoimmune hypersensitivity angiitis; Cutaneous Leukocytoclastic Angiitides; Cutaneous Leukocytoclastic Angiitis
Parent terms: is a skin disease; is a hypersensitivity vasculitis
Evidence codes: IEA electronic annotation

Associated genes (1):
- Csf3 (colony stimulating factor 3 (granulocyte)): implicated via orthology, IEA based on CSF3 (Hsa)
